Organism: Caenorhabditis elegans
Source: WormEnrichr library Phenotypes WormBase 2018
Set type: genes associated with a phenotype

Genes (126):
- 21ur-11728 (ncRNA)
- 21ur-14233 (ncRNA)
- acr-10 (AcetylCholine Receptor)
- acr-14 (AcetylCholine Receptor)
- acr-19 (AcetylCholine Receptor)
- acr-2 (Acetylcholine receptor subunit beta-type acr-2)
- acr-21 (AcetylCholine Receptor)
- acr-23 (Acetylcholine receptor monepantel-1;Betaine receptor acr-23)
- acr-6 (AcetylCholine Receptor)
- apb-1 (AP complex subunit beta)
- asic-2 (Degenerin-like protein asic-2)
- C02D4.9 (ncRNA)
- C15C8.6 (Serpentine Receptor, class Z)
- C15C8.8 (uncharacterized protein)
- C27H5.10 (ncRNA)
- C27H5.9 (ncRNA)
- C29E6.8 (ncRNA)
- daf-3 (Smad protein daf-3)
- daf-5 (Ski protein homolog)
- daf-7 (Dauer larva development regulatory growth factor daf-7)
- dat-1 (Sodium-dependent dopamine transporter)
- dnc-1 (Dynactin subunit 1;Dynein associated protein domain-containing protein)
- dop-2 (Dopamine receptor 2)
- dop-3 (Dopamine receptor 3)
- dop-4 (Dopamine receptor 4)
- dpy-7 (Cuticle collagen dpy-7)
- egl-1 (Programmed cell death activator egl-1)
- egl-10 (Regulator of G-protein signaling egl-10)
- egl-12
- egl-13 (HMG box domain-containing protein;Transcription factor egl-13)
- egl-15 (Myoblast growth factor receptor egl-15;receptor protein-tyrosine kinase)
- egl-18 (Putative transcription factor egl-18)
- egl-2 (Potassium voltage-gated channel protein eag)
- egl-20 (Protein Wnt)
- egl-21 (Carboxypeptidase E)
- egl-23 (Potassium channel domain-containing protein)
- egl-24
- egl-32
- egl-33
- egl-36 (Potassium voltage-gated channel protein egl-36)
- egl-37
- egl-4 (cGMP-dependent protein kinase;cGMP-dependent protein kinase egl-4)
- egl-40
- egl-42
- egl-44 (TEA domain-containing protein;Transcription enhancer factor-like protein egl-44)
- egl-46 (Transcription factor egl-46)
- egl-47 (putative G-protein coupled receptor egl-47)
- egl-49
- egl-5 (Homeobox protein egl-5)
- egl-50
- egl-6 (G-protein coupled receptors family 1 profile domain-containing protein)
- egl-7
- egl-9 (Hypoxia-inducible factor prolyl hydroxylase)
- flp-12 (FMRF-Like Peptide)
- flp-16 (GQTFVRF-amide)
- flp-18 (SVPGVLRF-amide 3)
- flp-20 (FMRF-Like Peptide)
- flp-21 (GLGPRPLRF-amide)
- flp-25 (FMRF-Like Peptide)
- flp-33 (FMRF-Like Peptide)
- flp-6 (QQDSEVEREMM)
- flp-7 (TPMQRSSMVRF-amide 2)
- gar-2 (G-protein coupled receptors family 1 profile domain-containing protein;Muscarinic acetylcholine receptor gar-2)
- gpa-1 (Guanine nucleotide-binding protein alpha-1 subunit)
- gpa-11 (Guanine nucleotide-binding protein alpha-11 subunit)
- gpa-12 (Guanine nucleotide-binding protein alpha-12 subunit)
- gpa-13 (Guanine nucleotide-binding protein alpha-13 subunit)
- gpa-14 (Guanine nucleotide-binding protein alpha-14 subunit)
- gpa-15 (Guanine nucleotide-binding protein alpha-15 subunit)
- gpa-17 (G Protein, Alpha subunit)
- gpa-2 (Guanine nucleotide-binding protein alpha-2 subunit)
- gpa-4 (Guanine nucleotide-binding protein alpha-4 subunit)
- gpa-5 (Guanine nucleotide-binding protein alpha-5 subunit)
- gpa-6 (Guanine nucleotide-binding protein alpha-6 subunit)
- gpa-7 (Guanine nucleotide-binding protein alpha-7 subunit)
- gpa-9 (Guanine nucleotide-binding protein alpha-9 subunit)
- gpb-2 (Guanine nucleotide-binding protein subunit beta-2)
- gpc-1 (Guanine nucleotide-binding protein subunit gamma)
- ins-22 (putative insulin-like peptide alpha-type 2)
- K11G12.9 (ncRNA)
- lev-8 (AcetylCholine Receptor)
- lin-26 (Transcription factor lin-26)
- lin-39 (Homeobox protein lin-39)
- lov-1 (Location of vulva defective 1)
- mec-10 (Degenerin mec-10)
- mir-124 (ncRNA)
- mod-1 (Serotonin-gated chloride channel mod-1)
- mod-5 (Transporter)
- nlp-14 (Neuropeptide-Like Protein)
- nlp-2 (Neuropeptide-Like Protein)
- npr-12 (G-protein coupled receptors family 1 profile domain-containing protein)
- ocr-3 (Ion transport domain-containing protein)
- ocr-4 (Ion transport domain-containing protein)
- pdl-1 (Phosphodiesterase delta-like protein)
- pmk-1 (Mitogen-activated protein kinase pmk-1)
- ser-1 (G-protein coupled receptors family 1 profile domain-containing protein)
- ser-2 (G-protein coupled receptors family 1 profile domain-containing protein;Tyramine receptor Ser-2)
- ser-4 (G-protein coupled receptors family 1 profile domain-containing protein)
- ser-5 (G-protein coupled receptors family 1 profile domain-containing protein)
- ser-7 (G-protein coupled receptors family 1 profile domain-containing protein)
- snf-10 (Transporter)
- snf-11 (Transporter)
- snf-5 (Sodium-dependent transporter snf-5)
- snf-6 (Sodium-dependent acetylcholine transporter)
- snf-8 (pseudo)
- sup-9 (Two pore potassium channel protein sup-9)
- syg-2 (Nephrin;Synaptogenesis protein syg-2)
- T01B6.1 (uncharacterized protein)
- T19A6.1 (PQ-loop repeat-containing protein 1)
- T19C4.12 (ncRNA)
- T19C4.17 (ncRNA)
- T19C4.19 (ncRNA)
- T19C4.t1 (tRNA-Leu)
- trp-1 (Transient receptor ion channel domain-containing protein;Transient-receptor-potential-like protein)
- trp-2 (Transient receptor ion channel domain-containing protein)
- trp-4 (Ion transport domain-containing protein)
- trpa-1 (Ion transport domain-containing protein;Transient receptor potential cation channel subfamily A member 1 homolog)
- trpa-2 (Ion_trans domain-containing protein)
- trpl-2 (Ion_trans domain-containing protein)
- unc-108 (Ras-related protein Rab-2)
- unc-16 (JNK-interacting protein)
- unc-2 (Voltage-dependent calcium channel type A subunit alpha-1)
- unc-6 (Netrin unc-6)
- unc-63 (Acetylcholine receptor subunit alpha-type unc-63)
- unc-79 (Uncoordinated protein 79)
- vab-7 (Homeobox protein vab-7)

Set: fat WBPhenotype:0000542
